Asterric acid
Homo sapiens, DSigDB

Evidence: ChEMBL activity

Targets (8):
- BAZ2B (bromodomain adjacent to zinc finger domain 2B): Potency 8912.5 nM
- POLB (DNA polymerase beta): Potency 3162.3 nM
- SAE1 (SUMO1 activating enzyme subunit 1): IC50 7420.0 nM; IC50 17680.0 nM
- MCL1 (MCL1 apoptosis regulator, BCL2 family member): IC50 5478.0 nM
- KDM4A (lysine demethylase 4A): Potency 19952.6 nM
- BLM (BLM RecQ like helicase): Potency 8912.5 nM
- RECQL (RecQ like helicase): Potency 22387.2 nM
- UBA2 (ubiquitin like modifier activating enzyme 2): IC50 7420.0 nM; IC50 17680.0 nM
